Organism: Mus musculus
Source: miEAA, miRPathDB GO Biological process mature

microRNAs (2):
- mmu-miR-142a-5p
- mmu-miR-186-5p

microRNA set: cellular response to toxic substance
